Photorhabdus sp. Az29: curated Gene Ontology annotations
Source: UniProt-GOA
Evidence codes: EXP inferred from experiment

extracellular region (cellular component, GO:0005576)
- prtS (Protease PrtS): located in, EXP PMID:15240252
- prtA (Serralysin): located in, EXP PMID:15240252
